# TMOD2

Organism: Homo sapiens
Source: miEAA, NPInter mature

microRNAs (17):
hsa-miR-196b-3p, hsa-miR-98-5p, hsa-miR-138-2-3p, hsa-miR-23b-3p, hsa-miR-219a-2-3p, hsa-miR-431-3p, hsa-miR-186-3p, hsa-miR-4458, hsa-miR-199b-3p, hsa-miR-130a-3p, hsa-miR-124-3p, hsa-miR-448, hsa-miR-196a-3p, hsa-miR-23a-3p, hsa-miR-4279, hsa-miR-4500, hsa-miR-23c
